# GO0070295 renal water absorption

Organism: Mus musculus
Source: miEAA, miRWalk GO mature

microRNAs (2):
mmu-miR-181a-5p, mmu-miR-9-5p
